response to antipsychotic drug
Rattus norvegicus, Gene Ontology annotations

Any process that results in a change in state or activity of a cell or an organism (in terms of movement, secretion, enzyme production, gene expression, etc.) as a result of an antipsychotic drug stimulus. Antipsychotic drugs are agents that control agitated psychotic behaviour, alleviate acute psychotic states, reduce psychotic symptoms, and exert a quieting effect.

Identifier: GO:0097332
Parent terms: is a response to chemical
Aspect: biological process
Evidence codes: IEP expression pattern

Genes annotated directly (3):
- Sod1 (superoxide dismutase 1): involved in, IEP PMID:12111809
- Nts (neurotensin): involved in, IEP PMID:7914659
- Prkar2b (protein kinase cAMP-dependent type II regulatory subunit beta): involved in, IEP PMID:11907174
